Organism: Homo sapiens
Source: Harmonizome dataset GeneRIF Biological Term Annotations
Set type: biological term
Association: gene-biological term associations from literature-supported statements describing functions of genes
Measurement: association by literature curation

Genes (11):
- ABCC1 (ATP binding cassette subfamily C member 1 (ABCC1 blood group))
- AFP (alpha fetoprotein)
- APEX1 (apurinic/apyrimidinic endodeoxyribonuclease 1)
- BAAT (bile acid-CoA:amino acid N-acyltransferase)
- CGA (glycoprotein hormones, alpha polypeptide)
- G6PD (glucose-6-phosphate dehydrogenase)
- GZMB (granzyme B)
- PTEN (phosphatase and tensin homolog)
- SLCO1B1 (solute carrier organic anion transporter family member 1B1)
- SLCO1B3 (solute carrier organic anion transporter family member 1B3)
- UGT1A1 (UDP glucuronosyltransferase family 1 member A1)

Gene set: unconjugated
